Phenotype: Spasticity (part 1 of 3)
Species: Homo sapiens
Database: Human Phenotype Ontology gene annotations
Description: A motor disorder characterized by a velocity-dependent increase in tonic stretch reflexes with increased muscle tone, exaggerated (hyperexcitable) tendon reflexes.
Identifier: HP:0001257
Synonyms: Involuntary muscle stiffness, contraction, or spasm; Muscle spasticity; Muscular spasticity
Parent terms: is a Hypertonia; is a Upper motor neuron dysfunction
Child terms with annotated genes: Spastic gait (83); Opisthotonus (68); Progressive spasticity (32); Spastic dysarthria (26); Spasticity of facial muscles (2); Spasticity of pharyngeal muscles (1); Appendicular spasticity (466)

Genes with this phenotype in their diseases (710):
- AARS1: developmental and epileptic encephalopathy, 29 (OMIM:616339, 3/3); Non-specific early-onset epileptic encephalopathy (ORPHA:442835, occasional); Trichothiodystrophy (ORPHA:33364, occasional); 1 more
- AARS2: leukoencephalopathy, progressive, with ovarian failure (OMIM:615889, 2/6)
- ABCB1: ENCEPHALOPATHY, ACUTE TRANSIENT (OMIM:620950, 2/2)
- ABCC8: hypoglycemia, leucine-induced (OMIM:240800)
- ABCD1: Adrenomyeloneuropathy (ORPHA:139399, frequent)
- ABHD12: PHARC syndrome (OMIM:612674, 4/19)
- ACAT1: Beta-ketothiolase deficiency (ORPHA:134, occasional)
- ACBD6: neurodevelopmental disorder with progressive movement abnormalities (OMIM:620785, 4/7)
- ACP5 (acid phosphatase 5, tartrate resistant): Spondyloenchondrodysplasia with immune dysregulation (OMIM:607944, 11/25); Spondyloenchondrodysplasia (ORPHA:1855, frequent)
- ACTL6B: Non-specific early-onset epileptic encephalopathy (ORPHA:442835, occasional)
- ADAM22: developmental and epileptic encephalopathy, 61 (OMIM:617933)
- ADAR: Familial infantile bilateral striatal necrosis (ORPHA:225154, frequent); Aicardi-Goutières syndrome (ORPHA:51, very frequent)
- ADARB1: neurodevelopmental disorder with hypotonia, microcephaly, and seizures (OMIM:618862, 1/4)
- ADAT3: intellectual disability-strabismus syndrome (OMIM:615286, 7/24); Intellectual disability-strabismus syndrome (ORPHA:363528, frequent)
- ADD3: cerebral palsy, spastic quadriplegic, 3 (OMIM:617008, 4/4)
- ADGRG1: Bilateral perisylvian polymicrogyria (ORPHA:98889, frequent)
- ADSL: adenylosuccinate lyase deficiency (OMIM:103050)
- AFG2A: microcephaly-intellectual disability-sensorineural hearing loss-epilepsy-abnormal muscle tone syndrome (OMIM:616577, 9/14); Microcephaly-intellectual disability-sensorineural hearing loss-epilepsy-abnormal muscle tone syndrome (ORPHA:457351, frequent)
- AFG2B: neurodevelopmental disorder with hearing loss and spasticity (OMIM:619616, 17/25)
- AFG3L2: Early-onset spastic ataxia-myoclonic epilepsy-neuropathy syndrome (ORPHA:313772, frequent); Spinocerebellar ataxia type 28 (ORPHA:101109, very rare); spinocerebellar ataxia type 28 (OMIM:610246); 2 more
- AGA: aspartylglucosaminuria (OMIM:208400)
- AGTPBP1: neurodegeneration, childhood-onset, with cerebellar atrophy (OMIM:618276, 6/13); Pontocerebellar hypoplasia type 1 (ORPHA:2254, occasional)
- ALDH18A1: autosomal recessive complex spastic paraplegia type 9B (OMIM:616586, 6/6); Autosomal recessive spastic paraplegia type 9B (ORPHA:447760, very frequent)
- ALDH3A2: Sjogren-Larsson syndrome (OMIM:270200, 12/12); Sjögren-Larsson syndrome (ORPHA:816, very frequent)
- ALS2: Juvenile primary lateral sclerosis (ORPHA:247604, very frequent); amyotrophic lateral sclerosis type 2, juvenile (OMIM:205100, 3/3); Infantile-onset ascending hereditary spastic paralysis (ORPHA:293168, very frequent)
- AMACR: alpha-methylacyl-CoA racemase deficiency (OMIM:614307, 1/2)
- AMPD2: pontocerebellar hypoplasia type 9 (OMIM:615809, 8/8); Autosomal recessive spastic paraplegia type 63 (ORPHA:401805, frequent)
- ANG: amyotrophic lateral sclerosis type 9 (OMIM:611895); Amyotrophic lateral sclerosis (ORPHA:803, frequent)
- ANK3 (ankyrin 3): intellectual developmental disorder, autosomal recessive 37 (OMIM:615493, 3/3); ANK3-related intellectual disability-sleep disturbance syndrome (ORPHA:356996, frequent)
- ANKLE2: microcephaly 16, primary, autosomal recessive (OMIM:616681, 2/2)
- ANXA11: Amyotrophic lateral sclerosis (ORPHA:803, frequent)
- AP1G1: Usmani-Riazuddin syndrome, autosomal recessive (OMIM:619548, 3/3); Usmani-Riazuddin syndrome, autosomal dominant (OMIM:619467, 1/7)
- AP1S2: syndromic X-linked intellectual disability 5 (OMIM:304340)
- AP3B2: Non-specific early-onset epileptic encephalopathy (ORPHA:442835, occasional)
- AP4B1: hereditary spastic paraplegia 47 (OMIM:614066, 3/3); Severe intellectual disability and progressive spastic paraplegia (ORPHA:280763, frequent)
- AP4E1: hereditary spastic paraplegia 51 (OMIM:613744, 7/8); Severe intellectual disability and progressive spastic paraplegia (ORPHA:280763, frequent)
- AP4M1: Severe intellectual disability and progressive spastic paraplegia (ORPHA:280763, frequent)
- AP4S1: hereditary spastic paraplegia 52 (OMIM:614067, 2/3); Severe intellectual disability and progressive spastic paraplegia (ORPHA:280763, frequent)
- AQP4: Megalencephalic leukoencephalopathy with subcortical cysts (ORPHA:2478, frequent)
- ARF1: periventricular nodular heterotopia 8 (OMIM:618185, 1/2)
- ARL6: Bardet-Biedl syndrome (ORPHA:110, occasional)
- ARL6IP1: Autosomal recessive spastic paraplegia type 61 (ORPHA:401780, frequent); hereditary spastic paraplegia 61 (OMIM:615685, 2/2)
- ARNT2: Webb-Dattani syndrome (OMIM:615926, 6/6)
- ARPC5 (actin related protein 2/3 complex subunit 5): immunodeficiency 113 with autoimmunity and autoinflammation (OMIM:620565, 1/2)
- ARSA: Metachromatic leukodystrophy, adult form (ORPHA:309271, occasional); Metachromatic leukodystrophy, juvenile form (ORPHA:309263, occasional); Metachromatic leukodystrophy, late infantile form (ORPHA:309256, occasional)
- ARX: Early infantile developmental and epileptic encephalopathy (ORPHA:1934, occasional); X-linked lissencephaly with abnormal genitalia (ORPHA:452, occasional); X-linked spasticity-intellectual disability-epilepsy syndrome (ORPHA:3175, very frequent); 2 more
- ASAH1: Farber disease (ORPHA:333, occasional)
- ASPA: Severe Canavan disease (ORPHA:314911, occasional)
- ATAD1: Hereditary hyperekplexia (ORPHA:3197, very frequent)
- ATAD3A: Ocular anomalies-axonal neuropathy-developmental delay syndrome (ORPHA:496790, frequent); Harel-Yoon syndrome (OMIM:617183, 5/8); pontocerebellar hypoplasia, hypotonia, and respiratory insufficiency syndrome, neonatal lethal (OMIM:618810, 5/5)
- ATM: Ataxia-telangiectasia (ORPHA:100, frequent)
- ATP13A2: Kufor-Rakeb syndrome (OMIM:606693)
- ATP1A2: Non-specific early-onset epileptic encephalopathy (ORPHA:442835, occasional)
- ATP1A3: Non-specific early-onset epileptic encephalopathy (ORPHA:442835, occasional)
- ATP6AP2: X-linked parkinsonism-spasticity syndrome (OMIM:300911, 5/5); intellectual developmental disorder, X-linked, syndromic, Hedera type (OMIM:300423, 1/1); X-linked parkinsonism-spasticity syndrome (ORPHA:363654, frequent)
- ATP6V0A2: Autosomal recessive cutis laxa type 2, classic type (ORPHA:357074, frequent)
- ATP6V1A (ATPase H+ transporting V1 subunit A): Non-specific early-onset epileptic encephalopathy (ORPHA:442835, occasional); Autosomal recessive cutis laxa type 2, classic type (ORPHA:357074, frequent)
- ATP6V1E1: Autosomal recessive cutis laxa type 2, classic type (ORPHA:357074, frequent)
- ATP7A: Menkes disease (ORPHA:565, very frequent)
- ATRX: alpha-thalassemia/impaired intellectual development syndrome, X-linked (OMIM:301040)
- ATXN1 (ataxin 1): spinocerebellar ataxia type 1 (OMIM:164400)
- ATXN2: spinocerebellar ataxia type 2 (OMIM:183090); Amyotrophic lateral sclerosis (ORPHA:803, frequent)
- ATXN3: Machado-Joseph disease (OMIM:109150, 62/139); Machado-Joseph disease type 1 (ORPHA:276238, frequent); Machado-Joseph disease type 3 (ORPHA:276244, frequent); 1 more
- ATXN7: spinocerebellar ataxia 7 (OMIM:164500)
- ATXN8: Spinocerebellar ataxia type 8 (ORPHA:98760, frequent); spinocerebellar ataxia type 8 (OMIM:608768)
- ATXN8OS: Spinocerebellar ataxia type 8 (ORPHA:98760, frequent); spinocerebellar ataxia type 8 (OMIM:608768)
- AUH: 3-methylglutaconic aciduria type 1 (OMIM:250950, 2/10)
- AUTS2 (activator of transcription and developmental regulator AUTS2): Autism spectrum disorder due to AUTS2 deficiency (ORPHA:352490, occasional)
- B4GAT1: muscular dystrophy-dystroglycanopathy (congenital with brain and eye anomalies), type A13 (OMIM:615287)
- BAZ1B: Williams syndrome (ORPHA:904, frequent)
- BBIP1: Bardet-Biedl syndrome (ORPHA:110, occasional)
- BBS1: Bardet-Biedl syndrome (ORPHA:110, occasional)
- BBS10: Bardet-Biedl syndrome (ORPHA:110, occasional)
- BBS12: Bardet-Biedl syndrome (ORPHA:110, occasional)
- BBS2: Bardet-Biedl syndrome (ORPHA:110, occasional)
- BBS4: Bardet-Biedl syndrome (ORPHA:110, occasional)
- BBS5: Bardet-Biedl syndrome (ORPHA:110, occasional)
- BBS7: Bardet-Biedl syndrome (ORPHA:110, occasional)
- BBS9: Bardet-Biedl syndrome (ORPHA:110, occasional)
- BCAS3: Hengel-Maroofian-Schols syndrome (OMIM:619641, 13/15)
- BCL11B (BCL11 transcription factor B): intellectual developmental disorder with speech delay, dysmorphic facies, and t-cell abnormalities (OMIM:618092, 1/12)
- BCS1L: mitochondrial complex III deficiency nuclear type 1 (OMIM:124000)
- BEAN1: Spinocerebellar ataxia type 31 (ORPHA:217012, occasional)
- BOLA3: multiple mitochondrial dysfunctions syndrome 2 (OMIM:614299); Multiple mitochondrial dysfunctions syndrome type 2 (ORPHA:401874, frequent)
- BORCS8: neurodegeneration, infantile-onset, with optic atrophy and brain abnormalities (OMIM:620987, 2/4)
- BRPF1: Distal deletion 3p syndrome (ORPHA:1620, occasional)
- BSCL2: severe neurodegenerative syndrome with lipodystrophy (OMIM:615924); Progressive encephalopathy-severe neurodegeneration-lipodystrophy syndrome (ORPHA:363400, frequent)
- BUD23: Williams syndrome (ORPHA:904, frequent)
- C19orf12 (chromosome 19 open reading frame 12): neurodegeneration with brain iron accumulation 4 (OMIM:614298); hereditary spastic paraplegia 43 (OMIM:615043, 4/4)
- C2orf69: combined oxidative phosphorylation deficiency 53 (OMIM:619423, 4/7)
- CACNA1A: Non-specific early-onset epileptic encephalopathy (ORPHA:442835, occasional)
- CACNA1B: Non-specific early-onset epileptic encephalopathy (ORPHA:442835, occasional)
- CACNA1D: aldosterone-producing adenoma with seizures and neurological abnormalities (OMIM:615474, 1/2)
- CACNA1E (calcium voltage-gated channel subunit alpha1 E): Early infantile developmental and epileptic encephalopathy (ORPHA:1934, occasional)
- CACNA1G (calcium voltage-gated channel subunit alpha1 G): spinocerebellar ataxia 42, early-onset, severe, with neurodevelopmental deficits (OMIM:618087)
- CACNA2D1 (calcium voltage-gated channel auxiliary subunit alpha2delta 1): Non-specific early-onset epileptic encephalopathy (ORPHA:442835, occasional); developmental and epileptic encephalopathy 110 (OMIM:620149, 2/2)
- CAMK2A (calcium/calmodulin dependent protein kinase II alpha): intellectual developmental disorder, autosomal recessive 63 (OMIM:618095, 2/2)
- CARS1 (cysteinyl-tRNA synthetase 1): Trichothiodystrophy (ORPHA:33364, occasional)
- CASK: Early infantile developmental and epileptic encephalopathy (ORPHA:1934, occasional); syndromic X-linked intellectual disability Najm type (OMIM:300749, 2/6); X-linked intellectual disability, Najm type (ORPHA:163937, occasional)
- CASP2: intellectual developmental disorder, autosomal recessive 80, with variant lissencephaly (OMIM:620653, 1/3)
- CCNF: Amyotrophic lateral sclerosis (ORPHA:803, frequent)
- CCT5: Mutilating hereditary sensory neuropathy with spastic paraplegia (ORPHA:139578, very frequent)
- CDK19: Non-specific early-onset epileptic encephalopathy (ORPHA:442835, occasional)
- CDKL5: Early infantile developmental and epileptic encephalopathy (ORPHA:1934, occasional); Atypical Rett syndrome (ORPHA:3095, frequent)
- CDON (cell adhesion associated, oncogene regulated): Midline interhemispheric variant of holoprosencephaly (ORPHA:93926, frequent); Lobar holoprosencephaly (ORPHA:93924, occasional); Alobar holoprosencephaly (ORPHA:93925, frequent); 1 more
- CELF2: Non-specific early-onset epileptic encephalopathy (ORPHA:442835, occasional)
- CEP19: Bardet-Biedl syndrome (ORPHA:110, occasional)
- CEP290: Bardet-Biedl syndrome (ORPHA:110, occasional)
- CEP85L: Posterior-predominant lissencephaly-broad flat pons and medulla-midline crossing defects syndrome (ORPHA:572013, occasional)
- CFAP410: Amyotrophic lateral sclerosis (ORPHA:803, frequent)
- CFAP418: Bardet-Biedl syndrome (ORPHA:110, occasional)
- CHCHD10: Amyotrophic lateral sclerosis (ORPHA:803, frequent)
- CHMP1A: pontocerebellar hypoplasia type 8 (OMIM:614961, 1/6)
- CHMP2B: Amyotrophic lateral sclerosis (ORPHA:803, frequent)
- CHP1: spastic ataxia 9, autosomal recessive (OMIM:618438, 2/2)
- CIT: microcephaly 17, primary, autosomal recessive (OMIM:617090, 1/7)
- CKAP2L: Filippi syndrome (ORPHA:3255, frequent)
- CLCN3: neurodevelopmental disorder with seizures and brain abnormalities (OMIM:619517, 1/2)
- CLIP2: Williams syndrome (ORPHA:904, frequent)
- CLP1: Pontocerebellar hypoplasia type 10 (ORPHA:411493, frequent); pontocerebellar hypoplasia type 10 (OMIM:615803, 1/2)
- CLPB: 3-methylglutaconic aciduria, type VIIB (OMIM:616271, 4/14); 3-methylglutaconic aciduria-neonatal cataract-neurologic involvement-congenital neutropenia syndrome (ORPHA:445038, frequent)
- CLTC: Non-specific early-onset epileptic encephalopathy (ORPHA:442835, occasional); intellectual developmental disorder, autosomal dominant 56 (OMIM:617854, 1/12)
- CNKSR2: Non-specific early-onset epileptic encephalopathy (ORPHA:442835, occasional)
- CNTNAP1: congenital hypomyelinating neuropathy 3 (OMIM:618186)
- CNTNAP2 (contactin associated protein 2): cortical dysplasia-focal epilepsy syndrome (OMIM:610042, 2/10)
- COG3: congenital disorder of glycosylation, type IIbb (OMIM:620546, 1/3)
- COL4A1: brain small vessel disease 1 with or without ocular anomalies (OMIM:175780)
- COL4A2: autosomal recessive brain small vessel disease 2B (OMIM:621414, 2/2)
- COPB1: Baralle-Macken syndrome (OMIM:619255, 4/6)
- COPB2: osteoporosis, childhood- or juvenile-onset, with developmental delay (OMIM:619884, 4/6); microcephaly 19, primary, autosomal recessive (OMIM:617800, 2/2)
- COQ4: neonatal encephalomyopathy-cardiomyopathy-respiratory distress syndrome (OMIM:616276, 4/11)
- COX8A: mitochondrial complex IV deficiency, nuclear type 15 (OMIM:619059, 1/1)
- CPSF3: neurodevelopmental disorder with microcephaly, hypotonia, nystagmus, and seizures (OMIM:619876, 3/8)
- CRELD1: Jeffries-Lakhani neurodevelopmental syndrome (OMIM:620771, 1/18)
- CRIPTO: Midline interhemispheric variant of holoprosencephaly (ORPHA:93926, frequent); Lobar holoprosencephaly (ORPHA:93924, occasional); Alobar holoprosencephaly (ORPHA:93925, frequent); 1 more
- CSF1R: leukoencephalopathy, diffuse hereditary, with spheroids 1 (OMIM:221820); brain abnormalities, neurodegeneration, and dysosteosclerosis (OMIM:618476, 3/4)
- CST3: autosomal dominant adult-onset leukodystrophy without amyloid angiopathy (OMIM:621214, 1/1)
- CTC1: cerebroretinal microangiopathy with calcifications and cysts 1 (OMIM:612199)
- CTNNB1: Intellectual disability-eye abnormalities-microcephaly-peripheral spasticity syndrome (ORPHA:404473, very frequent); severe intellectual disability-progressive spastic diplegia syndrome (OMIM:615075, 1/4)
- CTSD (cathepsin D): neuronal ceroid lipofuscinosis 10 (OMIM:610127, 3/4)
- CYB5A: Autosomal recessive methemoglobinemia (ORPHA:621, occasional)
- CYB5R3 (cytochrome b5 reductase 3): Autosomal recessive methemoglobinemia (ORPHA:621, occasional)
- CYFIP2: Non-specific early-onset epileptic encephalopathy (ORPHA:442835, occasional); developmental and epileptic encephalopathy, 65 (OMIM:618008, 1/4)
- CYP27A1: cerebrotendinous xanthomatosis (OMIM:213700); Cerebrotendinous xanthomatosis (ORPHA:909, frequent)
- DALRD3: Non-specific early-onset epileptic encephalopathy (ORPHA:442835, occasional)
- DAO: Amyotrophic lateral sclerosis (ORPHA:803, frequent)
- DARS2: Charcot-Marie-tooth disease axonal type 2LL (OMIM:621485, 1/3); leukoencephalopathy with brain stem and spinal cord involvement-high lactate syndrome (OMIM:611105)
- DBR1: Trichothiodystrophy (ORPHA:33364, occasional)
- DCTN1: Amyotrophic lateral sclerosis (ORPHA:803, frequent); amyotrophic lateral sclerosis type 1 (OMIM:105400)
- DCX: lissencephaly type 1 due to doublecortin gene mutation (OMIM:300067)
- DDB2: Xeroderma pigmentosum (ORPHA:910, occasional)
- DDX3X: X-linked intellectual disability-hypotonia-movement disorder syndrome (ORPHA:457260, frequent); intellectual disability, X-linked 102 (OMIM:300958, 3/5)
- DEGS1: leukodystrophy, hypomyelinating, 18 (OMIM:618404, 18/19)
- DENND5A: developmental and epileptic encephalopathy, 49 (OMIM:617281)
- DEPDC5: Non-specific early-onset epileptic encephalopathy (ORPHA:442835, occasional)
- DHCR24: desmosterolosis (OMIM:602398, 7/7); Desmosterolosis (ORPHA:35107, very frequent)
- DHDDS: Non-specific early-onset epileptic encephalopathy (ORPHA:442835, occasional); retinitis pigmentosa 59 (OMIM:613861)
- DHPS: neurodevelopmental disorder with seizures and speech and walking impairment (OMIM:618480, 1/5)
- DISP1: Midline interhemispheric variant of holoprosencephaly (ORPHA:93926, frequent); Lobar holoprosencephaly (ORPHA:93924, occasional); Alobar holoprosencephaly (ORPHA:93925, frequent); 1 more
- DLD: Pyruvate dehydrogenase E3 deficiency (ORPHA:2394, frequent)
- DLL1: Midline interhemispheric variant of holoprosencephaly (ORPHA:93926, frequent); Lobar holoprosencephaly (ORPHA:93924, occasional); Alobar holoprosencephaly (ORPHA:93925, frequent); 1 more
- DMXL2: Early infantile developmental and epileptic encephalopathy (ORPHA:1934, occasional)
- DNAJC30: Williams syndrome (ORPHA:904, frequent)
- DNAJC6: Young-onset Parkinson disease (ORPHA:2828, occasional); juvenile onset Parkinson disease 19A (OMIM:615528)
- DNM1: Non-specific early-onset epileptic encephalopathy (ORPHA:442835, occasional)
- DNM1L: Autosomal dominant optic atrophy, classic form (ORPHA:98673, very rare)
- DNMT1: Autosomal dominant cerebellar ataxia-deafness-narcolepsy syndrome (ORPHA:314404, occasional); autosomal dominant cerebellar ataxia, deafness and narcolepsy (OMIM:604121)
- DPM1: DPM1-CDG (ORPHA:79322, occasional)
- DRG1: Tan-Almurshedi syndrome (OMIM:620641, 2/4)
- DST: congenital myopathy 29 (OMIM:621510, 1/1)
- DTYMK: neurodegeneration, childhood-onset, with progressive microcephaly (OMIM:619847, 1/2)
- DYNC1I2: neurodevelopmental disorder with microcephaly and structural brain anomalies (OMIM:618492)
- EBF3: Distal deletion 10q syndrome (ORPHA:96148, occasional)
- ECHS1 (enoyl-CoA hydratase, short chain 1): mitochondrial short-chain Enoyl-Coa hydratase 1 deficiency (OMIM:616277)
- EEF1A2: Non-specific early-onset epileptic encephalopathy (ORPHA:442835, occasional)
- EEFSEC: neurodevelopmental disorder with progressive spasticity and brain abnormalities (OMIM:621102, 2/4)
- EIF2AK2: leukoencephalopathy, developmental delay, and episodic neurologic regression syndrome (OMIM:618877, 7/9); dystonia 33 (OMIM:619687, 2/12)
- EIF2B1: leukoencephalopathy with vanishing white matter 1 (OMIM:603896)
- EIF2B2: leukoencephalopathy with vanishing white matter 2 (OMIM:620312, 2/2)
- EIF2B4: leukoencephalopathy with vanishing white matter 4 (OMIM:620314, 2/2)
- EIF2S3: MEHMO syndrome (OMIM:300148, 3/8)
- EIF4A2: neurodevelopmental disorder with hypotonia and speech delay, with or without seizures (OMIM:620455, 1/1)
- EIF4H: Williams syndrome (ORPHA:904, frequent)
- ELN: Williams syndrome (ORPHA:904, frequent)
- ELOVL1: ichthyotic keratoderma, spasticity, hypomyelination, and dysmorphic facial features (OMIM:618527, 2/2)
- ELOVL4: spinocerebellar ataxia type 34 (OMIM:133190, occasional)
- EML1: band heterotopia of brain (OMIM:600348)
- ENTPD1: Autosomal recessive spastic paraplegia type 64 (ORPHA:401810, frequent); hereditary spastic paraplegia 64 (OMIM:615683, 4/4)
- EPM2A: Lafora disease (ORPHA:501, frequent)
- EPRS1: leukodystrophy, hypomyelinating, 15 (OMIM:617951, 2/4)
- ERBB4: Amyotrophic lateral sclerosis (ORPHA:803, frequent)
- ERCC2: Trichothiodystrophy (ORPHA:33364, occasional); Xeroderma pigmentosum (ORPHA:910, occasional); Xeroderma pigmentosum-Cockayne syndrome complex (ORPHA:220295, very frequent); 1 more
- ERCC3: Trichothiodystrophy (ORPHA:33364, occasional); Xeroderma pigmentosum (ORPHA:910, occasional); Xeroderma pigmentosum-Cockayne syndrome complex (ORPHA:220295, very frequent)
- ERCC4: Xeroderma pigmentosum (ORPHA:910, occasional); Xeroderma pigmentosum-Cockayne syndrome complex (ORPHA:220295, very frequent)
- ERCC5: xeroderma pigmentosum group G (OMIM:278780, occasional); Xeroderma pigmentosum (ORPHA:910, occasional); Xeroderma pigmentosum-Cockayne syndrome complex (ORPHA:220295, very frequent)
- ERCC6 (ERCC excision repair 6, chromatin remodeling factor): De Sanctis-Cacchione syndrome (OMIM:278800)
- ERLIN1: hereditary spastic paraplegia 62 (OMIM:615681, 7/7)
- ERLIN2: Juvenile primary lateral sclerosis (ORPHA:247604, very frequent); Autosomal spastic paraplegia type 18 (ORPHA:209951, frequent)
- ESAM (endothelial cell adhesion molecule): neurodevelopmental disorder with intracranial hemorrhage, seizures, and spasticity (OMIM:620371, 3/3)
- EXOC8: neurodevelopmental disorder with microcephaly, seizures, and brain atrophy (OMIM:619076, 3/3)
- EXOSC3: Pontocerebellar hypoplasia type 1 (ORPHA:2254, occasional); pontocerebellar hypoplasia type 1B (OMIM:614678)
- EXOSC5: cerebellar ataxia, brain abnormalities, and cardiac conduction defects (OMIM:619576, 4/5)
- EXOSC8: Pontocerebellar hypoplasia type 1 (ORPHA:2254, occasional)
- EXOSC9: pontocerebellar hypoplasia, type 1D (OMIM:618065, 1/3); Pontocerebellar hypoplasia type 1 (ORPHA:2254, occasional)
- EZH2: Weaver syndrome (OMIM:277590); Weaver syndrome (ORPHA:3447, very frequent)
- FAM177A1: neurodevelopmental disorder with white matter abnormalities and gait disturbance (OMIM:621152, 2/5)
- FAR1: fatty acyl-CoA reductase 1 deficiency (OMIM:616154, 3/3)
- FBXO28: Non-specific early-onset epileptic encephalopathy (ORPHA:442835, occasional)
- FBXO7: Parkinsonian-pyramidal syndrome (ORPHA:171695, frequent)
- FDX2: mitochondrial myopathy, episodic, with optic atrophy and reversible leukoencephalopathy (OMIM:251900, very rare)
- FDXR: Optic atrophy-ataxia-peripheral neuropathy-global developmental delay syndrome (ORPHA:543470, frequent); multiple mitochondrial dysfunctions syndrome 9B (OMIM:620887, 5/12)
- FEM1B: neurodevelopmental disorder with behavioral, ear, and skeletal abnormalities (OMIM:621263, 1/1)
- FGF12: Non-specific early-onset epileptic encephalopathy (ORPHA:442835, occasional)
- FGF8: Midline interhemispheric variant of holoprosencephaly (ORPHA:93926, frequent); Lobar holoprosencephaly (ORPHA:93924, occasional); Alobar holoprosencephaly (ORPHA:93925, frequent); 1 more
- FGFR1: Lobar holoprosencephaly (ORPHA:93924, occasional); Encephalocraniocutaneous lipomatosis (ORPHA:2396, frequent); Semilobar holoprosencephaly (ORPHA:220386, frequent)
- FIG4: Bilateral parasagittal parieto-occipital polymicrogyria (ORPHA:208441, occasional); Amyotrophic lateral sclerosis (ORPHA:803, frequent)
- FKBP6: Williams syndrome (ORPHA:904, frequent)
- FLVCR1: neurodevelopmental disorder with microcephaly, absent speech, and hypotonia (OMIM:621060, 8/25)
- FOXG1: Non-specific early-onset epileptic encephalopathy (ORPHA:442835, occasional); FOXG1 disorder (OMIM:613454, 7/9)
- FOXH1: Midline interhemispheric variant of holoprosencephaly (ORPHA:93926, frequent); Lobar holoprosencephaly (ORPHA:93924, occasional); Alobar holoprosencephaly (ORPHA:93925, frequent); 1 more
- FOXP1: FOXP1 Syndrome (ORPHA:391372, frequent)
- FRMD5: neurodevelopmental disorder with eye movement abnormalities and ataxia (OMIM:620094, 4/7)
- FRMPD4: intellectual developmental disorder, X-linked 104 (OMIM:300983, 2/4)
- FRRS1L: developmental and epileptic encephalopathy, 37 (OMIM:616981, 4/8)
- FTH1: neurodegeneration with brain iron accumulation 9 (OMIM:620669, 3/5)
- FTL: neuroferritinopathy (OMIM:606159)
- FUCA1: Fucosidosis (ORPHA:349, frequent)
- FUS: Amyotrophic lateral sclerosis (ORPHA:803, frequent)
- FXN: Friedreich ataxia (ORPHA:95, occasional)
- FZR1: Non-specific early-onset epileptic encephalopathy (ORPHA:442835, occasional); developmental and epileptic encephalopathy 109 (OMIM:620145, 1/1)
- GABBR2: Non-specific early-onset epileptic encephalopathy (ORPHA:442835, occasional); Atypical Rett syndrome (ORPHA:3095, frequent)
- GABRA2: Non-specific early-onset epileptic encephalopathy (ORPHA:442835, occasional); developmental and epileptic encephalopathy, 78 (OMIM:618557)
- GABRA5: Non-specific early-onset epileptic encephalopathy (ORPHA:442835, occasional); developmental and epileptic encephalopathy, 79 (OMIM:618559, 1/1)
- GABRB2: Non-specific early-onset epileptic encephalopathy (ORPHA:442835, occasional); developmental and epileptic encephalopathy 92 (OMIM:617829)
- GABRG2: Non-specific early-onset epileptic encephalopathy (ORPHA:442835, occasional)
- GAD1: developmental and epileptic encephalopathy 89 (OMIM:619124, 5/11)
- GALC: Adult Krabbe disease (ORPHA:206448, frequent); Infantile Krabbe disease (ORPHA:206436, very frequent)
- GAN: Giant axonal neuropathy (ORPHA:643, frequent)
- GAS1: Midline interhemispheric variant of holoprosencephaly (ORPHA:93926, frequent); Lobar holoprosencephaly (ORPHA:93924, occasional); Alobar holoprosencephaly (ORPHA:93925, frequent); 1 more
- GBA1: Gaucher disease type 2 (ORPHA:77260, very frequent); Gaucher disease type II (OMIM:230900)
- GBA2: Autosomal recessive cerebellar ataxia with late-onset spasticity (ORPHA:352641, very frequent)
